# anterior hypopituitarism

Organism: Homo sapiens
Source: Harmonizome dataset HPO Gene-Disease Associations
Set type: phenotype
Association: gene-phenotype associations by mapping disease genes to disease phenotypes
Measurement: association by data aggregation

A condition of reduced function of the pituitary gland characterized by decreased secretion of one or more of the pituitary hormones growth hormone, thyroid-stimulating hormone, adrenocorticotropic hormone, prolactin, luteinizing hormone, and follicle-stimulating hormone. (Human Phenotype Ontology, HP_0000830)

Genes (79):
EDA MT-ND5 POMC TMCO1 SEMA3E LHX3 MT-TQ TACR3 LEPR GHRHR AAAS TBX19 FEZF1 HBB GLI2 SLC29A3 H19 FGF17 FGFR1 KISS1R GMPPA BTK ALMS1 DUSP6 MT-ATP8
POU1F1 NSMF MT-TS2 CDKN1C NDN MT-CO1 MT-TL1 WDR11 MT-ND4 MT-ND1 HS6ST1 GH1 ANK1 ARNT2 TP63 SHH MT-TS1 LHX4 SNRPN FLRT3 AIP SOX3 MT-TF PROKR2 SIX6
SEMA3A IL17RD MT-CO3 SOX2 MT-CO2 ANOS1 CHD7 PROK2 PTCH1 VPS13B RRM2B FGF8 BMP4 MT-ND6 SOX10 WASHC5 HESX1 CRH CEP57 GLI3 EDA2R MT-TW PITX2 SPRY4 OTX2
PROP1 MT-TH B3GLCT STAT5B

Link: http://compbio.charite.de/hpoweb/showterm?id=HP:0000830
